RNPS1
Homo sapiens, Enrichr library BioPlex 2017

Set type: proteins that physically interact with the named protein or belong to its complex
Resource: http://bioplex.hms.harvard.edu/

Genes (25):
CAMKV, KLHL2, SRPK1, SARNP, SNRNP70, PES1, UPF3A, LUC7L2, PNN, NKAP, ZCCHC17, DENND2D, NKAPD1, U2AF2, SNIP1, PRPF40A, LUC7L, EPB41L2, CLK2, WSB2, DDX41, ELAVL2, RSBN1L, PTGER3, PIP4K2A
